# Osteoporosis, osteopenia and pathological fracture

Organism: Homo sapiens
Source: Enrichr library PheWeb 2019
Set type: genes mapped to variants associated with a trait
Resource: http://pheweb.sph.umich.edu/

Genes (22):
FOXC1, AGMO, LINC03042, SNX25, HTR2A, LNX2, KLF5, HSDL2-AS1, SFPQ, PPP1R14C, ZMYM1, GLRA3, GDA, EFCAB11, MYOM1, HSDL2, KIAA1958, YTHDC2, ERCC4, CDH18, RANBP6, BSPH1
